Set: neuromast hair cell development (GO:0035675)
Species: Danio rerio
Database: FishEnrichr library GO Biological Process GeneRIF Predicted zscore
Set type: genes predicted for the term from their co-expression with genes already linked to it

Genes (95):
abcc6a, ackr3b, adgra2, adgrg6, and1, and2, aqp3a, bmp2a, boc, cav1, cavin1b, cd2ap, cdon, cfl1l, cldnb, col12a1a, col12a1b, col18a1a, col1a1a, col1a1b, crabp2a, creb3l2, cyp26b1, disp1, dlx3b,
dlx5a, dusp6, ednraa, elovl4b, enpp2, erbb2, fbln1, fgf10a, fgfr2, foxc1b, foxo4, fzd2, gas6, gli2a, gna12a, hapln1a, hes1, hey1, hmcn2, hmgcs1, hs3st3l, igfbp3, il6st, inhbb, ism1,
jag1b, jam3b, jupa, kitlga, klf6a, kremen1, lrp5, ltbp3, lum, mmp11a, mmp14a, mmp14b, mmp2, myo18aa, myo1ea, myo5b, ndrg1b, net1, notch3, pdgfra, pdgfrb, piezo1, prdm5, ptgdsb.1, quob,
rbm24a, rho, runx2b, sdc2, septin9a, sfrp2, sox5, sparc, stat3, tbx2b, tfap2c, tgfb3, tp53bp2a, tp63, twist3, vap, vclb, vgll4b, wls, yap1
